Organism: Rattus norvegicus
Source: Alliance of Genome Resources disease annotations
Evidence codes: IEA electronic annotation

Associated genes (1):
- Cfap54 (cilia and flagella associated protein 54): implicated via orthology, IEA based on CFAP54 (Hsa)

Disease: primary ciliary dyskinesia 54
A primary ciliary dyskinesia characterized by a mild respiratory phenotype including rhinitis, sinusitis, asthma, and bronchiectasis that has material basis in compound heterozygous mutation in the CFAP54 gene on chromosome 12q23. Some abnormalities of spermatozoa have been reported, but their effect on male fertility is unclear.
Identifier: DOID:0070767
Synonyms: CILD54
Parent terms: is a autosomal recessive disease; is a primary ciliary dyskinesia
